# premature ovarian failure 20

Organism: Homo sapiens
Source: GenCC gene-disease validity submissions

Genes (1):
- MSH4 (mutS homolog 4): strong (autosomal recessive, Ambry Genetics); limited (autosomal recessive, Labcorp Genetics (formerly Invitae)) PMID:28541421 PMID:33448284; strong (autosomal recessive, PanelApp Australia) PMID:10809667 PMID:12478991

Identifier: MONDO:0030975
